GO term: NAD+ poly-ADP-ribosyltransferase activity
Species: Aspergillus nidulans FGSC A4
Database: Gene Ontology annotations
Description: Catalysis of the reaction: NAD+ + (ADP-D-ribosyl)(n)-acceptor = nicotinamide + (ADP-D-ribosyl)(n+1)-acceptor.
Identifier: GO:0003950
Synonyms: NAD ADP-ribosyltransferase activity
Parent terms: is a pentosyltransferase activity
Aspect: molecular function
Evidence codes: IBA biological aspect of ancestor; IEA electronic annotation

Genes annotated directly (3):
- ANIA_11067 (putative SIR2 family histone deacetylase): enables, IBA
- ANIA_03129 (protein prpA): enables, IBA; IEA
- ANIA_00482 (putative ubiquitin conjugating enzyme): enables, IEA
